Disease: Ketosis
Species: Homo sapiens
Database: DisGeNET, all sources
UMLS: C0022638
Class: Disease or Syndrome

Score 0.1 to 0.3 (37):
ACAT1 INS PAX4 SLC16A1 GCK ABCC8 ACADM SLC25A4 ATP5F1D BCKDHA BCKDHB CA5A DBT FBP1 GHSR GK GYS2 IL6 PDX1 ITPR3 IVD KCNJ11 PHKA2 PHKG2 POLG
SLC5A2 HNF1A EIF2AK3 POLG2 MLYCD PTPN22 RRM2B TWNK MCCC2 MMAA ACSF3 MMAB

Score below 0.1, mostly text-mined (82):
- FGF21 (fibroblast growth factor 21)
- GCG (glucagon)
- GLP1R (glucagon like peptide 1 receptor)
- SLC30A10 (solute carrier family 30 member 10)
- SLC30A8 (solute carrier family 30 member 8)
- CMA1 (chymase 1)
- INSR (insulin receptor)
- LEP (leptin)
- MCAT (malonyl-CoA-acyl carrier protein transacylase)
- MCTS1 (MCTS1 re-initiation and release factor)
- ACAA1 (acetyl-CoA acyltransferase 1)
- ACP1 (acid phosphatase 1)
- ADH1B (alcohol dehydrogenase 1B (class I), beta polypeptide)
- AHSG (alpha 2-HS glycoprotein)
- AKT1 (AKT serine/threonine kinase 1)
- AKT2 (AKT serine/threonine kinase 2)
- ALDH2 (aldehyde dehydrogenase 2 family member)
- APOE (apolipoprotein E)
- BGLAP (bone gamma-carboxyglutamate protein)
- BMP4 (bone morphogenetic protein 4)
- CCK (cholecystokinin)
- CD9 (CD9 molecule)
- CDR2 (cerebellar degeneration related protein 2)
- CORT (cortistatin)
- CPT1A (carnitine palmitoyltransferase 1A)
- CPT2 (carnitine palmitoyltransferase 2)
- CYC1 (cytochrome c1)
- CYP2E1 (cytochrome P450 family 2 subfamily E member 1)
- CYP7A1 (cytochrome P450 family 7 subfamily A member 1)
- DMD (dystrophin)
- DPP4 (dipeptidyl peptidase 4)
- PTK2B (protein tyrosine kinase 2 beta)
- G6PD (glucose-6-phosphate dehydrogenase)
- GAD1 (glutamate decarboxylase 1)
- GAD2 (glutamate decarboxylase 2)
- GCLC (glutamate-cysteine ligase catalytic subunit)
- HADHB (hydroxyacyl-CoA dehydrogenase trifunctional multienzyme complex subunit beta)
- HIF1A (hypoxia inducible factor 1 subunit alpha)
- HLA-DRB1 (major histocompatibility complex, class II, DR beta 1)
- HLCS (holocarboxylase synthetase)
- HNF4A (hepatocyte nuclear factor 4 alpha)
- IDE (insulin degrading enzyme)
- IFNG (interferon gamma)
- IL1B (interleukin 1 beta)
- LPL (lipoprotein lipase)
- MARK1 (microtubule affinity regulating kinase 1)
- CD46 (CD46 molecule)
- NHS (NHS actin remodeling regulator)
- TNFRSF11B (TNF receptor superfamily member 11b)
- ORM1 (orosomucoid 1)
- OXCT1 (3-oxoacid CoA-transferase 1)
- PAX6 (paired box 6)
- PIK3CA (phosphatidylinositol-4,5-bisphosphate 3-kinase catalytic subunit alpha)
- PIK3CB (phosphatidylinositol-4,5-bisphosphate 3-kinase catalytic subunit beta)
- PIK3CD (phosphatidylinositol-4,5-bisphosphate 3-kinase catalytic subunit delta)
- PIK3CG (phosphatidylinositol-4,5-bisphosphate 3-kinase catalytic subunit gamma)
- POMC (proopiomelanocortin)
- PPARD (peroxisome proliferator activated receptor delta)
- MAPK3 (mitogen-activated protein kinase 3)
- PTEN (phosphatase and tensin homolog)
- SLC2A2 (solute carrier family 2 member 2)
- SOAT1 (sterol O-acyltransferase 1)
- SREBF1 (sterol regulatory element binding transcription factor 1)
- TNF (tumor necrosis factor)
- UBL4A (ubiquitin like 4A)
- CD163 (CD163 molecule)
- RGS6 (regulator of G protein signaling 6)
- ACAA2 (acetyl-CoA acyltransferase 2)
- TMED2 (transmembrane p24 trafficking protein 2)
- TPPP (tubulin polymerization promoting protein)
- CHP1 (calcineurin like EF-hand protein 1)
- ATG14 (autophagy related 14)
- APOBR (apolipoprotein B receptor)
- CHPT1 (choline phosphotransferase 1)
- EHMT1 (euchromatic histone lysine methyltransferase 1)
- SOCS4 (suppressor of cytokine signaling 4)
- RBM45 (RNA binding motif protein 45)
- NRSN1 (neurensin 1)
- TAS2R12P (taste 2 receptor member 12, pseudogene)
- ZFP57 (ZFP57 zinc finger protein)
- ZGLP1 (zinc finger GATA like protein 1)
- H3P19 (H3 histone pseudogene 19)
